Organism: Homo sapiens
Source: miEAA, GO Annotations indirect mature

microRNAs (53):
- hsa-miR-3646
- hsa-miR-4735-3p
- hsa-miR-302f
- hsa-miR-4668-5p
- hsa-miR-4266
- hsa-miR-1324
- hsa-miR-142-5p
- hsa-miR-7158-3p
- hsa-miR-548z
- hsa-miR-6888-5p
- hsa-miR-6838-5p
- hsa-miR-195-5p
- hsa-miR-548h-3p
- hsa-miR-642a-3p
- hsa-miR-31-3p
- hsa-miR-4760-3p
- hsa-miR-18b-5p
- hsa-miR-15b-5p
- hsa-miR-4457
- hsa-miR-3611
- hsa-miR-4502
- hsa-miR-3148
- hsa-miR-6783-5p
- hsa-miR-424-3p
- hsa-miR-199a-5p
- hsa-miR-4682
- hsa-miR-548d-3p
- hsa-miR-19b-3p
- hsa-miR-6855-3p
- hsa-miR-548ac
- hsa-miR-6080
- hsa-miR-4422
- hsa-miR-18a-5p
- hsa-miR-642b-3p
- hsa-miR-15a-5p
- hsa-miR-335-5p
- hsa-miR-424-5p
- hsa-miR-4439
- hsa-miR-6835-3p
- hsa-miR-4325
- hsa-miR-497-5p
- hsa-miR-16-5p
- hsa-miR-4282
- hsa-miR-548bb-3p
- hsa-miR-7-5p
- hsa-miR-139-5p
- hsa-miR-3136-5p
- hsa-miR-5590-3p
- hsa-miR-3120-3p
- hsa-miR-4513
- hsa-miR-6857-3p
- hsa-miR-340-5p
- hsa-miR-103a-3p

microRNA set: heterocyclic compound binding (GO:1901363)
